Organism: Homo sapiens
Source: Harmonizome dataset Reactome Pathways 2024
Set type: pathway
Association: protein-pathway associations from curated pathways
Measurement: association by literature curation

Genes (14):
LPAR1, LPAR2, LPAR3, LPAR5, PLPPR1, PLPPR2, PLPPR3, PLPPR4, PLPPR5, S1PR1, S1PR2, S1PR3, S1PR4, S1PR5

Gene set: Lysosphingolipid and LPA receptors
Link: https://reactome.org/PathwayBrowser/#/R-HSA-419408
